# triglyceride homeostasis (GO:0070328)

Organism: Homo sapiens
Source: miEAA, GO Annotations indirect mature

microRNAs (413):
hsa-let-7a-2-3p, hsa-let-7a-3p, hsa-let-7b-3p, hsa-let-7b-5p, hsa-let-7f-1-3p, hsa-let-7f-2-3p, hsa-let-7g-3p, hsa-miR-1-3p, hsa-miR-101-3p, hsa-miR-106a-3p, hsa-miR-106a-5p, hsa-miR-106b-5p, hsa-miR-10a-5p, hsa-miR-10b-5p, hsa-miR-1178-3p, hsa-miR-1179, hsa-miR-1185-1-3p, hsa-miR-1185-2-3p, hsa-miR-1197, hsa-miR-1206, hsa-miR-124-3p, hsa-miR-1246, hsa-miR-1247-3p, hsa-miR-1248, hsa-miR-1250-3p,
hsa-miR-127-5p, hsa-miR-1277-3p, hsa-miR-1277-5p, hsa-miR-1281, hsa-miR-1289, hsa-miR-129-5p, hsa-miR-1290, hsa-miR-1305, hsa-miR-130a-3p, hsa-miR-130b-5p, hsa-miR-1322, hsa-miR-134-5p, hsa-miR-1343-3p, hsa-miR-135a-5p, hsa-miR-135b-3p, hsa-miR-135b-5p, hsa-miR-137-3p, hsa-miR-138-5p, hsa-miR-143-3p, hsa-miR-144-3p, hsa-miR-145-3p, hsa-miR-1468-3p, hsa-miR-1470, hsa-miR-148b-3p, hsa-miR-153-5p,
hsa-miR-154-3p, hsa-miR-155-5p, hsa-miR-17-5p, hsa-miR-181d-3p, hsa-miR-1827, hsa-miR-185-5p, hsa-miR-186-5p, hsa-miR-18a-3p, hsa-miR-18a-5p, hsa-miR-18b-5p, hsa-miR-1908-5p, hsa-miR-190a-3p, hsa-miR-1910-3p, hsa-miR-1915-3p, hsa-miR-197-3p, hsa-miR-199a-3p, hsa-miR-199a-5p, hsa-miR-19a-3p, hsa-miR-19b-3p, hsa-miR-204-5p, hsa-miR-2054, hsa-miR-206, hsa-miR-20a-5p, hsa-miR-20b-5p, hsa-miR-211-5p,
hsa-miR-2113, hsa-miR-214-5p, hsa-miR-216a-5p, hsa-miR-216b-5p, hsa-miR-218-2-3p, hsa-miR-218-5p, hsa-miR-219a-5p, hsa-miR-219b-3p, hsa-miR-223-3p, hsa-miR-2355-3p, hsa-miR-23a-5p, hsa-miR-23b-5p, hsa-miR-24-1-5p, hsa-miR-24-3p, hsa-miR-29a-3p, hsa-miR-29b-3p, hsa-miR-300, hsa-miR-302f, hsa-miR-3120-5p, hsa-miR-3121-5p, hsa-miR-3123, hsa-miR-3124-3p, hsa-miR-3130-3p, hsa-miR-3133, hsa-miR-3135b,
hsa-miR-3158-5p, hsa-miR-3162-3p, hsa-miR-3165, hsa-miR-3167, hsa-miR-3171, hsa-miR-3176, hsa-miR-3179, hsa-miR-3180-5p, hsa-miR-3184-3p, hsa-miR-3190-3p, hsa-miR-3190-5p, hsa-miR-3191-5p, hsa-miR-3198, hsa-miR-32-3p, hsa-miR-3202, hsa-miR-324-5p, hsa-miR-335-5p, hsa-miR-339-5p, hsa-miR-33b-3p, hsa-miR-33b-5p, hsa-miR-346, hsa-miR-34a-3p, hsa-miR-34a-5p, hsa-miR-34b-5p, hsa-miR-34c-5p,
hsa-miR-3610, hsa-miR-3611, hsa-miR-3612, hsa-miR-3613-3p, hsa-miR-3613-5p, hsa-miR-3615, hsa-miR-3620-3p, hsa-miR-3622a-3p, hsa-miR-3622b-3p, hsa-miR-3646, hsa-miR-3662, hsa-miR-3663-3p, hsa-miR-3664-3p, hsa-miR-3667-3p, hsa-miR-3672, hsa-miR-3674, hsa-miR-369-3p, hsa-miR-3692-3p, hsa-miR-374a-5p, hsa-miR-374b-5p, hsa-miR-377-3p, hsa-miR-381-3p, hsa-miR-3909, hsa-miR-3919, hsa-miR-3922-3p,
hsa-miR-3924, hsa-miR-3926, hsa-miR-3929, hsa-miR-4252, hsa-miR-4267, hsa-miR-4271, hsa-miR-4287, hsa-miR-4289, hsa-miR-4294, hsa-miR-4302, hsa-miR-4309, hsa-miR-431-5p, hsa-miR-4320, hsa-miR-4421, hsa-miR-4432, hsa-miR-4433a-3p, hsa-miR-4434, hsa-miR-4453, hsa-miR-4455, hsa-miR-4469, hsa-miR-4478, hsa-miR-4485-5p, hsa-miR-4486, hsa-miR-449a, hsa-miR-449c-3p,
hsa-miR-450b-5p, hsa-miR-4516, hsa-miR-451b, hsa-miR-4531, hsa-miR-4536-5p, hsa-miR-4538, hsa-miR-4635, hsa-miR-4641, hsa-miR-4643, hsa-miR-4649-3p, hsa-miR-4649-5p, hsa-miR-4659a-5p, hsa-miR-4659b-5p, hsa-miR-466, hsa-miR-4666a-3p, hsa-miR-4667-3p, hsa-miR-4668-5p, hsa-miR-4684-5p, hsa-miR-4685-3p, hsa-miR-4690-3p, hsa-miR-4695-3p, hsa-miR-4695-5p, hsa-miR-4696, hsa-miR-4698, hsa-miR-4699-5p,
hsa-miR-4704-3p, hsa-miR-4709-3p, hsa-miR-4722-5p, hsa-miR-4725-5p, hsa-miR-4735-3p, hsa-miR-4740-3p, hsa-miR-4742-3p, hsa-miR-4747-5p, hsa-miR-4750-3p, hsa-miR-4752, hsa-miR-4755-5p, hsa-miR-4763-5p, hsa-miR-4768-3p, hsa-miR-4772-3p, hsa-miR-4775, hsa-miR-4776-3p, hsa-miR-4780, hsa-miR-4781-3p, hsa-miR-4782-3p, hsa-miR-4786-3p, hsa-miR-4786-5p, hsa-miR-4789-3p, hsa-miR-4790-3p, hsa-miR-4793-3p, hsa-miR-4797-5p,
hsa-miR-4802-3p, hsa-miR-483-3p, hsa-miR-485-3p, hsa-miR-485-5p, hsa-miR-487a-3p, hsa-miR-488-5p, hsa-miR-498-5p, hsa-miR-5000-5p, hsa-miR-5006-3p, hsa-miR-501-5p, hsa-miR-5010-3p, hsa-miR-5011-5p, hsa-miR-504-5p, hsa-miR-506-5p, hsa-miR-508-5p, hsa-miR-5088-3p, hsa-miR-5091, hsa-miR-510-5p, hsa-miR-512-5p, hsa-miR-513a-5p, hsa-miR-515-3p, hsa-miR-5193, hsa-miR-5196-3p, hsa-miR-5196-5p, hsa-miR-519d-3p,
hsa-miR-519e-3p, hsa-miR-520a-5p, hsa-miR-525-5p, hsa-miR-526b-3p, hsa-miR-526b-5p, hsa-miR-539-3p, hsa-miR-544a, hsa-miR-548a-5p, hsa-miR-548ab, hsa-miR-548ad-5p, hsa-miR-548ae-5p, hsa-miR-548aj-5p, hsa-miR-548ak, hsa-miR-548am-5p, hsa-miR-548ap-5p, hsa-miR-548aq-5p, hsa-miR-548ar-5p, hsa-miR-548as-5p, hsa-miR-548au-5p, hsa-miR-548av-5p, hsa-miR-548aw, hsa-miR-548ay-5p, hsa-miR-548b-5p, hsa-miR-548bb-5p, hsa-miR-548c-3p,
hsa-miR-548c-5p, hsa-miR-548d-5p, hsa-miR-548f-5p, hsa-miR-548g-5p, hsa-miR-548h-5p, hsa-miR-548i, hsa-miR-548j-5p, hsa-miR-548k, hsa-miR-548l, hsa-miR-548o-5p, hsa-miR-548s, hsa-miR-548w, hsa-miR-548x-5p, hsa-miR-548y, hsa-miR-552-3p, hsa-miR-5571-5p, hsa-miR-558, hsa-miR-5580-3p, hsa-miR-5583-3p, hsa-miR-5589-3p, hsa-miR-559, hsa-miR-5590-5p, hsa-miR-5685, hsa-miR-5690, hsa-miR-5692a,
hsa-miR-5692b, hsa-miR-5692c, hsa-miR-5699-3p, hsa-miR-5703, hsa-miR-5739, hsa-miR-593-3p, hsa-miR-603, hsa-miR-6077, hsa-miR-613, hsa-miR-615-3p, hsa-miR-621, hsa-miR-622, hsa-miR-623, hsa-miR-627-3p, hsa-miR-629-5p, hsa-miR-633, hsa-miR-644a, hsa-miR-650, hsa-miR-6511a-5p, hsa-miR-6512-3p, hsa-miR-6514-3p, hsa-miR-6516-3p, hsa-miR-656-3p, hsa-miR-660-3p, hsa-miR-661,
hsa-miR-665, hsa-miR-670-3p, hsa-miR-6717-5p, hsa-miR-6720-5p, hsa-miR-6722-5p, hsa-miR-6729-3p, hsa-miR-6729-5p, hsa-miR-6732-3p, hsa-miR-6734-3p, hsa-miR-6736-3p, hsa-miR-6738-3p, hsa-miR-6740-3p, hsa-miR-6742-3p, hsa-miR-6749-3p, hsa-miR-6758-3p, hsa-miR-676-3p, hsa-miR-6764-5p, hsa-miR-6765-3p, hsa-miR-6766-3p, hsa-miR-6780b-3p, hsa-miR-6783-3p, hsa-miR-6784-3p, hsa-miR-6791-3p, hsa-miR-6807-5p, hsa-miR-6808-5p,
hsa-miR-6811-3p, hsa-miR-6812-3p, hsa-miR-6817-3p, hsa-miR-6818-3p, hsa-miR-6829-3p, hsa-miR-6833-5p, hsa-miR-6844, hsa-miR-6847-5p, hsa-miR-6849-3p, hsa-miR-6852-3p, hsa-miR-6852-5p, hsa-miR-6862-3p, hsa-miR-6864-3p, hsa-miR-6865-3p, hsa-miR-6869-5p, hsa-miR-6870-3p, hsa-miR-6873-3p, hsa-miR-6875-3p, hsa-miR-6880-5p, hsa-miR-6881-3p, hsa-miR-6884-5p, hsa-miR-6888-3p, hsa-miR-6890-3p, hsa-miR-6893-5p, hsa-miR-6894-3p,
hsa-miR-6895-3p, hsa-miR-7-5p, hsa-miR-7109-3p, hsa-miR-7110-3p, hsa-miR-7113-5p, hsa-miR-7156-3p, hsa-miR-7160-5p, hsa-miR-758-3p, hsa-miR-765, hsa-miR-766-3p, hsa-miR-767-5p, hsa-miR-769-5p, hsa-miR-7703, hsa-miR-7843-3p, hsa-miR-7845-5p, hsa-miR-7848-3p, hsa-miR-7977, hsa-miR-8053, hsa-miR-8054, hsa-miR-8055, hsa-miR-8071, hsa-miR-8076, hsa-miR-8080, hsa-miR-8086, hsa-miR-8485,
hsa-miR-873-5p, hsa-miR-874-5p, hsa-miR-876-5p, hsa-miR-877-3p, hsa-miR-891a-3p, hsa-miR-924, hsa-miR-92a-3p, hsa-miR-93-5p, hsa-miR-939-3p, hsa-miR-940, hsa-miR-942-5p, hsa-miR-96-5p, hsa-miR-98-3p
